IFNA5
Homo sapiens, Harmonizome dataset Pathway Commons Protein-Protein Interactions

interferon, alpha 5.  (NCBI Entrez Gene Database, 3442)

Link: http://www.ncbi.nlm.nih.gov/gene/3442
Set type: interacting protein
Association: protein-protein associations from low-throughput or high-throughput protein-protein interaction data
Measurement: association by data aggregation

Genes (11):
APP, IFNAR1, IFNAR2, JAK1, PTPN1, PTPN11, PTPN6, SOCS1, SOCS3, STAT1, TYK2
